Organism: Xenopus laevis
Source: Gene Ontology annotations
Aspect: biological process
Evidence codes: ISS sequence or structural similarity

Genes annotated directly (1):
- lhx1.L (LIM homeobox 1 L homeolog): acts upstream of or within, ISS

GO term: positive regulation of nephron tubule epithelial cell differentiation
Any process that activates or increases the frequency, rate or extent of nephron tubule epithelial cell differentiation.
Identifier: GO:2000768
Parent terms: is a positive regulation of epithelial cell differentiation; is a regulation of nephron tubule epithelial cell differentiation
Regulates: positively regulates nephron tubule epithelial cell differentiation
